Organism: Mus musculus
Source: miEAA, miRTarBase mature

microRNAs (4):
- mmu-miR-1199-5p
- mmu-miR-3089-5p
- mmu-miR-876-5p
- mmu-miR-1195

microRNA set: Zfp422
